# negative regulation of epithelial cell differentiation involved in kidney development

Organism: Macaca mulatta
Source: Gene Ontology annotations
Aspect: biological process
Evidence codes: IEA electronic annotation

Any process that stops, prevents or reduces the frequency, rate or extent of epithelial cell differentiation involved in kidney development.

Genes annotated directly (1):
- MMP9 (matrix metallopeptidase 9): involved in, IEA

Further genes annotated to more specific terms (2):
OSR1, STAT1

Identifier: GO:2000697
Parent terms: is a negative regulation of epithelial cell differentiation; is a regulation of epithelial cell differentiation involved in kidney development
Regulates: negatively regulates epithelial cell differentiation involved in kidney development
Child terms with annotated genes: negative regulation of nephron tubule epithelial cell differentiation (2)
